# positive regulation of secretion by cell (GO:1903532)

Organism: Drosophila melanogaster
Source: FlyEnrichr library GO Biological Process 2018
Set type: genes annotated to a Gene Ontology biological process

Genes (13):
- corn (cornetto)
- dimm (dimmed)
- Fife (fife)
- Hip14 (Huntingtin-interacting protein 14)
- jar (jaguar)
- Rab27 (Rab27)
- ru (roughoid)
- Sec23 (Secretory 23)
- Sec24CD (Secretory 24CD)
- SH3PX1 (SH3 and PX domain containing 1)
- Synj (Synaptojanin)
- tsr (twinstar)
- wls (wntless)
